GO term: D-sorbitol catabolic process
Species: Sus scrofa
Database: Gene Ontology annotations
Description: The chemical reactions and pathways resulting in the breakdown of sorbitol (D-glucitol), one of the ten stereoisomeric hexitols. It can be derived from glucose by reduction of the aldehyde group.
Identifier: GO:0006062
Synonyms: sorbitol breakdown; sorbitol catabolism; sorbitol degradation
Parent terms: is a D-sorbitol metabolic process; is a hexitol catabolic process
Aspect: biological process
Evidence codes: IBA biological aspect of ancestor; IEA electronic annotation

Genes annotated directly (1):
- SORD (sorbitol dehydrogenase): involved in, IBA; IEA
